Organism: Mus musculus
Source: CellMarker 2.0
Tissue: Small intestine
Condition: normal

Marker genes (9):
- Pdcd1 (programmed cell death 1): experiment (PMID 33686285)
- Lag3 (lymphocyte-activation gene 3): experiment (PMID 33686285)
- Tnfrsf18 (tumor necrosis factor receptor superfamily, member 18): experiment (PMID 33686285)
- Icos (inducible T cell co-stimulator): experiment (PMID 33686285)
- Cd3g (CD3 antigen, gamma polypeptide): experiment (PMID 33686285)
- Il10 (interleukin 10): experiment (PMID 33686285)
- Cd3e (CD3 antigen, epsilon polypeptide): experiment (PMID 33686285)
- Ctla4 (cytotoxic T-lymphocyte-associated protein 4): experiment (PMID 33686285)
- Tnfrsf9 (tumor necrosis factor receptor superfamily, member 9): experiment (PMID 33686285)

Cell type: Effector regulatory T(eTreg) cell, Small intestine
Papers: Stepwise chromatin and transcriptional acquisition of an intraepithelial lymphocyte program. Nature immunology 2021 (PMID 33686285)
